Organism: Danio rerio
Source: Alliance of Genome Resources disease annotations
Evidence codes: IEA electronic annotation

Associated genes (31):
- aars2 (alanyl-tRNA synthetase 2, mitochondrial (putative)): implicated via orthology, IEA based on ALA1 (Sce)
- angptl2a (angiopoietin like 2a): implicated via orthology, IEA based on Angptl2 (Mmu)
- angptl2b (angiopoietin like 2b): implicated via orthology, IEA based on Angptl2 (Mmu)
- ccr11.1 (chemokine (C-C motif) receptor 11.1): marker via orthology, IEA based on CCR2 (Hsa)
- ccr2 (C-C motif chemokine receptor 2): marker via orthology, IEA based on CCR2 (Hsa)
- cd36 (CD36 molecule (CD36 blood group)): marker via orthology, IEA based on CD36 (Hsa)
- cd40 (CD40 molecule, TNF receptor superfamily member 5): marker via orthology, IEA based on CD40 (Hsa)
- cd40lg (CD40 ligand): marker via orthology, IEA based on CD40LG (Hsa)
- fas (Fas cell surface death receptor): marker via orthology, IEA based on FAS (Hsa)
- hbl1 (hexose-binding lectin 1): implicated via orthology, IEA based on MBL2 (Hsa)
- hbl2 (hexose-binding lectin 2): implicated via orthology, IEA based on MBL2 (Hsa)
- hbl4 (hexose-binding lectin 4): implicated via orthology, IEA based on MBL2 (Hsa)
- hgfa (hepatocyte growth factor a): marker via orthology, IEA based on HGF (Hsa)
- hgfb (hepatocyte growth factor b): marker via orthology, IEA based on HGF (Hsa)
- ifng1 (interferon gamma 1): marker via orthology, IEA based on IFNG (Hsa)
- ifng1r (interferon gamma related): marker via orthology, IEA based on IFNG (Hsa)
- il4 (interleukin 4): marker via orthology, IEA based on IL4 (Hsa)
- mbl2 (mannose binding lectin 2): implicated via orthology, IEA based on MBL2 (Hsa)
- mhc2daa (major histocompatibility complex class II DAA gene): implicated via orthology, IEA based on HLA-DQA1 (Hsa)
- mhc2dga (major histocompatibility complex class II DGA gene): implicated via orthology, IEA based on HLA-DQA1 (Hsa)
- mmp9 (matrix metallopeptidase 9): marker via orthology, IEA based on MMP9 (Hsa)
- pms1 (PMS1 homolog 1, mismatch repair system component): implicated via orthology, IEA based on PMS1 (Hsa)
- robo1 (roundabout, axon guidance receptor, homolog 1 (Drosophila)): marker via orthology, IEA based on ROBO1 (Hsa)
- si:busm1-194e12.8 (si:busm1-194e12.8): implicated via orthology, IEA based on HLA-DQA1 (Hsa)
- slit2 (slit homolog 2 (Drosophila)): marker via orthology, IEA based on SLIT2 (Hsa)
- stat4 (signal transducer and activator of transcription 4): implicated via orthology, IEA based on STAT4 (Hsa)
- thbd (thrombomodulin): marker via orthology, IEA based on THBD (Hsa)
- tlr2 (toll-like receptor 2): marker via orthology, IEA based on TLR2 (Hsa)
- tlr4ba (toll-like receptor 4b, duplicate a): marker via orthology, IEA based on TLR4 (Hsa)
- tlr9 (toll-like receptor 9): marker via orthology, IEA based on TLR9 (Hsa)
- zgc:123107 (zgc:123107): implicated via orthology, IEA based on HLA-DQA1 (Hsa)

Further genes annotated to more specific terms (28):
- bfb (complement component bfb)
- c3a.1 (complement C3a, tandem duplicate 1)
- c3a.2 (complement C3a, tandem duplicate 2)
- c3a.3 (complement C3a, tandem duplicate 3)
- c3a.4 (complement C3a, tandem duplicate 4)
- c3a.6 (complement C3a, tandem duplicate 6)
- c3b.1 (complement C3b, tandem duplicate 1)
- c3b.2 (complement C3b, tandem duplicate 2)
- cfb (complement factor B)
- cfbl (complement factor b, like)
- gstm.1 (glutathione S-transferase mu, tandem duplicate 1)
- gstm.2 (glutathione S-transferase mu tandem duplicate 2)
- havcr2 (hepatitis A virus cellular receptor 2)
- lta (lymphotoxin alpha (TNF superfamily, member 1))
- mhc1uba (major histocompatibility complex class I UBA)
- mhc1uma (major histocompatibility complex class I UMA)
- mhc1zba (major histocompatibility complex class I ZBA)
- mhc1zca (major histocompatibility complex class I ZCA)
- mhc1zda (major histocompatibility complex class I ZDA)
- mhc1zea (major histocompatibility complex class I ZEA)
- mhc1zfa (major histocompatibility complex class I ZFA)
- mhc1zja (major histocompatibility complex class I ZJA)
- otulina (OTU deubiquitinase with linear linkage specificity a)
- otulinb (OTU deubiquitinase with linear linkage specificity b)
- tnfa (tumor necrosis factor a (TNF superfamily, member 2))
- tnfb (tumor necrosis factor b (TNF superfamily, member 2))
- vdra (vitamin D receptor a)
- vdrb (vitamin D receptor b)

Disease: dermatomyositis
A myositis that results in inflammation located in muscle or located in skin where a skin rash is often seen prior to the onset of muscle weakness. The disease may result from either a viral infection or an autoimmune reaction.
Identifier: DOID:10223
Synonyms: dermatopolymyositis; polymyositis-dermatomyositis; polymyositis with skin involvement
Parent terms: is a polymyositis; is a skin disease; is a connective tissue disease
Child terms with annotated genes: panniculitis (28)
